# nicotinate transmembrane transporter activity

Organism: Canis lupus familiaris
Source: Gene Ontology annotations
Aspect: molecular function
Evidence codes: IEA electronic annotation

Enables the transfer of nicotinate from one side of a membrane to the other.

Genes annotated directly (2):
- SLC22A13 (solute carrier family 22 member 13): enables, IEA
- SLC5A8 (solute carrier family 5 member 8): enables, IEA

Identifier: GO:0090416
Parent terms: is a monocarboxylic acid transmembrane transporter activity
